# Nephritis

Organism: Homo sapiens
Source: Enrichr library GeDiPNet 2023
Set type: genes associated with a disease
Resource: http://gedipnet.bicnirrh.res.in/

Genes (98):
- DNASE1 (deoxyribonuclease 1)
- ARHGDIA (Rho GDP dissociation inhibitor alpha)
- TRPC6 (transient receptor potential cation channel subfamily C member 6)
- MT-TF (mitochondrially encoded tRNA phenylalanine)
- MMUT (methylmalonyl-CoA mutase)
- BCS1L (BCS1 ubiquinol-cytochrome c reductase complex chaperone)
- SLC30A9 (solute carrier family 30 member 9)
- CCL1 (C-C motif chemokine ligand 1)
- IFT54 (intraflagellar transport 54)
- CLCNKB (chloride voltage-gated channel Kb)
- TREX1 (three prime repair exonuclease 1)
- LGALS3 (galectin 3)
- PAX2 (paired box 2)
- COL4A3 (collagen type IV alpha 3 chain)
- PLG (plasminogen)
- EMP2 (epithelial membrane protein 2)
- SEC61A1 (SEC61 translocon subunit alpha 1)
- ALMS1 (ALMS1 centrosome and basal body associated protein)
- NUP107 (nucleoporin 107)
- WT1 (WT1 transcription factor)
- CYP2D6 (cytochrome P450 family 2 subfamily D member 6 (gene/pseudogene))
- LGALS1 (galectin 1)
- ACTN4 (actinin alpha 4)
- APRT (adenine phosphoribosyltransferase)
- CLCN5 (Cl-/H+ antiporter 5)
- NUP160 (nucleoporin 160)
- IFT122 (intraflagellar transport 122)
- NUP133 (nucleoporin 133)
- FAS (Fas cell surface death receptor)
- COQ2 (coenzyme Q2, polyprenyltransferase)
- PLAU (plasminogen activator, urokinase)
- C1QA (complement C1q A chain)
- SLC12A3 (solute carrier family 12 member 3)
- THBS1 (thrombospondin 1)
- SLC3A1 (solute carrier family 3 member 1)
- SLC7A7 (solute carrier family 7 member 7)
- ATP6V1B1 (ATPase H+ transporting V1 subunit B1)
- NUP205 (nucleoporin 205)
- FCGR2A (Fc gamma receptor IIa)
- PTPN22 (protein tyrosine phosphatase non-receptor type 22)
- ANKFY1 (ankyrin repeat and FYVE domain containing 1)
- REN (renin)
- FAN1 (FANCD2 and FANCI associated nuclease 1)
- MUC1 (mucin 1, cell surface associated)
- ARHGAP24 (Rho GTPase activating protein 24)
- SLC4A1 (solute carrier family 4 member 1 (Diego blood group))
- IRAK1 (interleukin 1 receptor associated kinase 1)
- HLA-B (major histocompatibility complex, class I, B)
- HLA-DRB1 (major histocompatibility complex, class II, DR beta 1)
- LEPR (leptin receptor)
- CD151 (CD151 molecule (Raph blood group))
- UMOD (uromodulin)
- COL4A4 (collagen type IV alpha 4 chain)
- SLC7A9 (solute carrier family 7 member 9)
- PLCE1 (phospholipase C epsilon 1)
- CCR5 (C-C motif chemokine receptor 5)
- DCN (decorin)
- CRP (C-reactive protein)
- LGALS9 (galectin 9)
- ANLN (anillin, actin binding protein)
- FCGR2B (Fc gamma receptor IIb)
- GAPVD1 (GTPase activating protein and VPS9 domains 1)
- NUP93 (nucleoporin 93)
- TBC1D8B (TBC1 domain family member 8B)
- DHCR7 (7-dehydrocholesterol reductase)
- DNASE1L3 (deoxyribonuclease 1L3)
- APOL1 (apolipoprotein L1)
- FOXC2 (forkhead box C2)
- PDSS2 (decaprenyl diphosphate synthase subunit 2)
- NUP85 (nucleoporin 85)
- MYO1E (myosin IE)
- ALB (albumin)
- XPO5 (exportin 5)
- C1R (complement C1r)
- CEP83 (centrosomal protein 83)
- CCL2 (C-C motif chemokine ligand 2)
- AXDND1 (axonemal dynein light chain domain containing 1)
- GLA (galactosidase alpha)
- NPHS2 (NPHS2 stomatin family member, podocin)
- NUP37 (nucleoporin 37)
- CRB2 (crumbs cell polarity complex component 2)
- SPP1 (secreted phosphoprotein 1)
- CTLA4 (cytotoxic T-lymphocyte associated protein 4)
- STAT4 (signal transducer and activator of transcription 4)
- CD2AP (CD2 associated protein)
- CYP2C9 (cytochrome P450 family 2 subfamily C member 9)
- MYH9 (myosin heavy chain 9)
- NPHS1 (NPHS1 adhesion molecule, nephrin)
- PTPRO (protein tyrosine phosphatase receptor type O)
- NGF (nerve growth factor)
- SLC16A12 (solute carrier family 16 member 12)
- INF2 (inverted formin 2)
- COQ8B (coenzyme Q8B)
- FOXP3 (forkhead box P3)
- CASP10 (caspase 10)
- COL4A5 (collagen type IV alpha 5 chain)
- BTNL2 (butyrophilin like 2)
- CCL7 (C-C motif chemokine ligand 7)
